GO term: epoxide metabolic process
Species: Xenopus tropicalis
Database: Gene Ontology annotations
Description: The chemical reactions and pathways involving epoxides, compounds in which an oxygen atom is directly attached to two adjacent or non-adjacent carbon atoms of a carbon chain or ring system; thus cyclic ethers.
Identifier: GO:0097176
Synonyms: epoxide metabolism
Parent terms: is a metabolic process
Aspect: biological process
Evidence codes: IBA biological aspect of ancestor; IEA electronic annotation

Genes annotated directly (3):
- ephx1 (epoxide hydrolase 1, microsomal (xenobiotic)): involved in, IBA
- ephx2 (epoxide hydrolase 2, cytoplasmic): acts upstream of or within, IEA
- LOC105946059 (epoxide hydrolase 1): involved in, IBA
